Disease: Hirschsprung Disease
Species: Homo sapiens
Database: Comparative Toxicogenomics Database
Identifier: MESH:D006627

Marker or mechanism genes (15):
- AFAP1-AS1 (AFAP1 antisense RNA 1): PMID 28924375
- BMI1 (BMI1 proto-oncogene, polycomb ring finger): PMID 29429387
- CAVIN2 (caveolae associated protein 2): PMID 25792468
- ECE1 (endothelin converting enzyme 1): PMID 9915973
- EDN3 (endothelin 3): PMID 8630502, 8630503, 8896568, 9359047
- EDNRB (endothelin receptor type B): PMID 8896568
- GDNF (glial cell derived neurotrophic factor): PMID 8896568, 8968758
- LCT-AS1 (LCT antisense RNA 1): PMID 29429387
- MIR128-1 (microRNA 128-1): PMID 29429387
- MIR195 (microRNA 195): PMID 25007945
- MIR206 (microRNA 206): PMID 25792468
- MIR218-1 (microRNA 218-1): PMID 25786906
- NRG1 (neuregulin 1): PMID 22974608
- RET (ret proto-oncogene): PMID 8114938, 8896568
- UTP25 (UTP25 small subunit processome component): PMID 25007945
